Gene set: atp-binding cassette (abc) transporter complex
Species: Homo sapiens
Database: Harmonizome dataset GO Cellular Component Annotations 2015
Description: A complex for the transport of metabolites into and out of the cell, typically comprised of four domains; two membrane-associated domains and two ATP-binding domains at the intracellular face of the membrane, that form a central pore through the plasma membrane. Each of the four core domains may be encoded as a separate polypeptide or the domains can be fused in any one of a number of ways into multidomain polypeptides. In Bacteria and Archaebacteria, ABC transporters also include substrate binding proteins to bind substrate external to the cytoplasm and deliver it to the transporter. (Gene Ontology, GO_0043190)
Link: http://amigo.geneontology.org/amigo/term/GO:0043190
Set type: cellular component

Genes (8):
- ABCA2 (ATP binding cassette subfamily A member 2)
- ABCA7 (ATP binding cassette subfamily A member 7)
- ABCB6 (ATP binding cassette subfamily B member 6 (LAN blood group))
- ABCB8 (ATP binding cassette subfamily B member 8)
- ABCD4 (ATP binding cassette subfamily D member 4)
- ABCF2 (ATP binding cassette subfamily F member 2)
- ABCG5 (ATP binding cassette subfamily G member 5)
- ABCG8 (ATP binding cassette subfamily G member 8)
